Organism: Homo sapiens
Source: Rat Genome Database disease ontology annotations
Evidence codes: IAGP association of genotype and phenotype

Genes annotated directly (1):
- CCDC32 (coiled-coil domain containing 32): IAGP from ClinVar; IAGP from OMIM; IAGP from ClinVar PMID:25741868

Disease: Cardiofacioneurodevelopmental Syndrome
Identifier: DOID:9007327
Synonyms: CFNDS
Parent terms: is a microcephaly; is a congenital heart disease; is a syndrome; is a Facies; is a Neurodevelopmental Disorders
